# negative regulation of miRNA catabolic process

Organism: Canis lupus familiaris
Source: Gene Ontology annotations
Aspect: biological process
Evidence codes: IEA electronic annotation; ISS sequence or structural similarity

Any process that stops, prevents or reduces the frequency, rate or extent of miRNA catabolic process.

Genes annotated directly (2):
- TENT2 (terminal nucleotidyltransferase 2): involved in, IEA
- QKI (QKI, KH domain containing RNA binding): involved in, ISS

Identifier: GO:2000626
Synonyms: negative regulation of microRNA catabolic process
Parent terms: is a negative regulation of RNA catabolic process; is a regulation of miRNA catabolic process; is a negative regulation of miRNA metabolic process
Regulates: negatively regulates miRNA catabolic process
